Sminthopsis hirtipes: curated Gene Ontology annotations
Source: UniProt-GOA
Evidence codes: ISS sequence or structural similarity

mitochondrial inner membrane (cellular component, GO:0005743)
- MT-CYB (Cytochrome b): located in, ISS
